Transcription factor: Kmt2a (lysine (K)-specific methyltransferase 2A)
Species: Mus musculus
Database: DoRothEA
Confidence scale: A (highest, curated) to E (lowest, predicted from motifs or co-expression)

Confidence A, positive mode of regulation (11):
Cdkn1b, Foxc1, Foxc2, Hoxa1, Hoxa10, Hoxa11, Hoxa13, Hoxa7, Hoxa9, Hoxc8, Meis1
